Marrubium vulgare: curated Gene Ontology annotations
Source: UniProt-GOA
Evidence codes: IDA direct assay

9,13-epoxylabda-14-ene synthase activity (molecular function, GO:0106239)
- ELS (9,13-epoxylabda-14-ene synthase, chloroplastic): enables, IDA PMID:24990389

copalyl diphosphate synthase activity (molecular function, GO:0050559)
- CPS3 ((+)-copalyl diphosphate synthase 3, chloroplastic): enables, IDA PMID:24990389

ent-kaurene synthase activity (molecular function, GO:0009899)
- EKS (Ent-kaurene synthase, chloroplastic): enables, IDA PMID:24990389

manoyl oxide synthase activity (molecular function, GO:0062206)
- ELS: enables, IDA PMID:24990389

miltiradiene synthase activity (molecular function, GO:0062205)
- ELS: enables, IDA PMID:24990389

peregrinol diphosphate synthase activity (molecular function, GO:0106238)
- CPS1 (Peregrinol diphosphate synthase CPS1, chloroplastic): enables, IDA PMID:24990389

miltiradiene biosynthetic process (biological process, GO:1901946)
- ELS: involved in, IDA PMID:24990389
